skin cancer
Homo sapiens, Harmonizome dataset GWASdb SNP-Disease Associations

An integumentary system cancer located_in the skin that is the uncontrolled growth of abnormal skin cells. (Human Disease Ontology, DOID_4159)

Link: http://jjwanglab.org/gwasdb/gwasdb2/gwasdb2/go_trait/DOID:4159
Set type: disease
Association: gene-disease associations by manual GWAS curation
Measurement: genetic association by data aggregation from genome-wide association and other genetic association studies

Genes (73):
MC1R, IRF4, HERC2, TYR, SLC45A2, DBNDD1, GRM5, CDK10, CPNE7, PRDM15, PPARGC1B, NTM, TP53, CLPTM1L, ZNF18, M6PR, DLGAP1, MYH7B, PIGU, PADI6, FTO, NCOA6, SPATA33, DEF8, BPIFA3,
AFG3L1P, FLACC1, PLA2G6, MX2, ATM, CASP8, MTAP, NID1, CDK5RAP1, PARP1, PHF20, ANKRD11, ZNF276, DPEP1, FANCA, ANXA9, CSMD1, RALY, PRMT8, COTL1, TCF7L2, DOCK8, SAFB2, SOX6, UBAC2,
RPS7P5, NTN1, TOX2, PPA2, PARD3B, DNAH9, PTPRG, ZFAT, ELMO1, E2F1, ERO1A, ITPR3, TNFRSF19, GRM7, KIF16B, HDAC4, PCDH15, KCNK2, LST1, ALDH9A1, CLEC4M, STK4, KIFC3
